GO term: DNA recombinase complex
Species: Gallus gallus
Database: Gene Ontology annotations
Description: A protein-DNA complex consisting of a higher-order oligomer of strand exchange proteins (recombinases) on single-stranded DNA.
Identifier: GO:0097519
Parent terms: is a protein-DNA complex
Aspect: cellular component
Evidence codes: IBA biological aspect of ancestor

Genes annotated directly (2):
- RAG2 (recombination activating gene 2): part of, IBA
- RAG1 (recombination activating 1): part of, IBA
